Organism: Homo sapiens
Source: DisGeNET, all sources
Class: Disease or Syndrome

Score below 0.1, mostly text-mined (13):
- CFTR (CF transmembrane conductance regulator)
- KRT8 (keratin 8)
- SPINK1 (serine peptidase inhibitor Kazal type 1)
- CCKAR (cholecystokinin A receptor)
- CD40 (CD40 molecule)
- HLA-G (major histocompatibility complex, class I, G)
- KDR (kinase insert domain receptor)
- MTHFR (methylenetetrahydrofolate reductase)
- NTS (neurotensin)
- PRSS2 (serine protease 2)
- UGT1A7 (UDP glucuronosyltransferase family 1 member A7)
- TIGAR (TP53 induced glycolysis regulatory phosphatase)
- TRAP

Disease: Pancreatic disorders (not diabetes)
UMLS: C0810032
